ALDH5A1
Homo sapiens, Harmonizome dataset Pathway Commons Protein-Protein Interactions

aldehyde dehydrogenase 5 family, member A1. This protein belongs to the aldehyde dehydrogenase family of proteins. This gene encodes a mitochondrial NAD(+)-dependent succinic semialdehyde dehydrogenase. A deficiency of this enzyme, known as 4-hydroxybutyricaciduria, is a rare inborn error in the metabolism of the neurotransmitter 4-aminobutyric acid (GABA). In response to the defect, physiologic fluids from patients accumulate GHB, a compound with numerous neuromodulatory properties. Two transcript variants encoding distinct isoforms have been identified for this gene. [provided by RefSeq, Jul 2008] (NCBI Entrez Gene Database, 7915)

Link: http://www.ncbi.nlm.nih.gov/gene/7915
Set type: interacting protein
Association: protein-protein associations from low-throughput or high-throughput protein-protein interaction data
Measurement: association by data aggregation

Genes (11):
HNF4A, NR3C1, VDAC1, MAGEA11, ONECUT1, SOD2, CDK2, SSBP1, TIAL1, TOMM40, ABAT
